absent choroid plexus
Mus musculus, Mouse Genome Informatics, Mammalian Phenotype annotations of single-gene genotypes

absence of the infoldings of blood vessels of the pia mater covered by a thin coat of ependymal cells that form tufted projections into the third, fourth, and lateral ventricles of the brain

Identifier: MP:0008934
Parent terms: is a abnormal choroid plexus morphology

Genes whose perturbation gives this phenotype (5):
- Dmrta2 (doublesex and mab-3 related transcription factor like family A2): Dmrta2<tm1Ejbd>/Dmrta2<tm1Ejbd> PMID:22923088
- Fuz (fuzzy planar cell polarity protein): Fuz<Gt(OSTGST001398)Lex>/Fuz<Gt(OSTGST001398)Lex> PMID:21935430
- Lhx5 (LIM homeobox protein 5): Lhx5<tm1Lmgd>/Lhx5<tm1Lmgd> PMID:10325223
- Otx2 (orthodenticle homeobox 2): Otx2<tm1Sia>/Otx2<+> PMID:7590242
- st (shaker-short): st/st
